PD233406
Homo sapiens, Probes & Drugs

Targets (8):
- ATM (ATM serine/threonine kinase): biochemical pActivity 4.65
- RORC (RAR related orphan receptor C): biochemical pActivity 5.35
- ALDH1A1 (aldehyde dehydrogenase 1 family member A1): biochemical pActivity 4.5
- GLA (galactosidase alpha): biochemical pActivity 4.45
- HPGD (15-hydroxyprostaglandin dehydrogenase): biochemical pActivity 4.5
- KDM4E (lysine demethylase 4E): biochemical pActivity 4.5
- RCE1 (Ras converting CAAX endopeptidase 1): biochemical pActivity 5.37
- GAA (alpha glucosidase): biochemical pActivity 4.47
